Set: EPO Receptor Signaling(Homo sapiens)
Species: Homo sapiens
Database: Harmonizome dataset WikiPathways Pathways 2014
Link: http://www.wikipathways.org/instance/WP581_r67199
Set type: pathway

Genes (26):
GRB2, MAP2K1, PTPRC, IRS2, STAT1, MAPK1, RASA1, SOCS1, MAP2K2, STAT5A, STAT5B, JAK2, PIK3CG, SOS1, SHC1, MAPK3, SRC, CISH, EPOR, STAT3, EPO, RAF1, PTPRU, IRS1, AKT1,
PDK1
